response to growth factor
Homo sapiens, Gene Ontology annotations

Any process that results in a change in state or activity of a cell or an organism (in terms of movement, secretion, enzyme production, gene expression, etc.) as a result of a growth factor stimulus.

Identifier: GO:0070848
Synonyms: response to growth factor stimulus
Parent terms: is a response to endogenous stimulus
Child terms with annotated genes: response to hepatocyte growth factor (12); response to platelet-derived growth factor (28); response to epidermal growth factor (49); cellular response to growth factor stimulus (427); response to transforming growth factor beta (137); response to BMP (74); response to fibroblast growth factor (79); response to nerve growth factor (50); response to glial cell derived neurotrophic factor (2)
Aspect: biological process
Further genes annotated only to more specific terms: 446
Evidence codes: IDA direct assay; IEA electronic annotation; IMP mutant phenotype; TAS traceable author statement

Genes annotated directly (7):
- SOX2 (SRY-box transcription factor 2): involved in, IDA PMID:18187129
- SKIL (SKI like proto-oncogene): involved in, IDA PMID:19383336
- GATA6 (GATA binding protein 6): involved in, IDA PMID:21127043
- TBC1D7 (TBC1 domain family member 7): involved in, IMP PMID:22795129
- AKT1 (AKT serine/threonine kinase 1): involved in, IDA PMID:33505021
- EPHA2 (EPH receptor A2): involved in, IMP PMID:19573808
- MYC (MYC proto-oncogene, bHLH transcription factor): involved in, TAS PMID:18987311

Genes annotated directly: involved in, IEA (5):
- DUSP6 (dual specificity phosphatase 6)
- FASLG (Fas ligand)
- LUM (lumican)
- MEIS2 (Meis homeobox 2)
- P2RY1 (purinergic receptor P2Y1)
